lipid droplet organization
Canis lupus familiaris, Gene Ontology annotations

A process that is carried out at the cellular level which results in the assembly, arrangement of constituent parts, or disassembly of a lipid particle.

Identifier: GO:0034389
Synonyms: adiposome organization; lipid body organization; lipid particle organisation; lipid particle organization
Parent terms: is a organelle organization
Child terms with annotated genes: lipid droplet formation (11); lipid droplet fusion (5); lipid droplet disassembly (3)
Aspect: biological process
Evidence codes: IBA biological aspect of ancestor; IEA electronic annotation; IMP mutant phenotype

Genes annotated directly (4):
- BSCL2 (BSCL2 lipid droplet biogenesis associated, seipin): involved in, IBA; IEA
- PNPLA2 (patatin like phospholipase domain containing 2): involved in, IBA; IEA
- RAB18 (RAB18, member RAS oncogene family): involved in, IBA
- TSPO2 (translocator protein 2): involved in, IMP PMID:32358067; IEA

Genes annotated directly: involved in, IEA (7):
AUP1 CIDEC FITM1 FITM2 PLIN5 PNPLA3 PPID

Further genes annotated to more specific terms (13):
ZFYVE1 SQLE PLIN3 LDAH PISD CIDEB LOC102156509 SMIM22 CDS2 CIDEA CDS1 PLIN2 MOSPD2
